Organism: Homo sapiens
Source: GTRD 20.06 (part 2 of 4)
Method: at least one ChIP-seq meta-cluster of the factor in the promoter, -1000 to +100 bp from the transcription start site

Bound genes, continued:
ENSG00000159216, ENSG00000163156, ENSG00000164053, ENSG00000166272, ENSG00000168852, ENSG00000171570, ENSG00000174840, ENSG00000176124, ENSG00000176222, ENSG00000176700, ENSG00000176912, ENSG00000176933, ENSG00000177337, ENSG00000177738, ENSG00000178081, ENSG00000178082, ENSG00000178636, ENSG00000178734, ENSG00000180071, ENSG00000180385, ENSG00000181135, ENSG00000181222, ENSG00000182109, ENSG00000182621, ENSG00000183308,
ENSG00000183674, ENSG00000184220, ENSG00000186448, ENSG00000186854, ENSG00000188002, ENSG00000188185, ENSG00000188223, ENSG00000188365, ENSG00000188459, ENSG00000196096, ENSG00000196295, ENSG00000196605, ENSG00000196826, ENSG00000196951, ENSG00000197182, ENSG00000197536, ENSG00000198106, ENSG00000198948, ENSG00000200084, ENSG00000200304, ENSG00000201010, ENSG00000203497, ENSG00000203546, ENSG00000203709, ENSG00000203761,
ENSG00000203804, ENSG00000204055, ENSG00000204060, ENSG00000204422, ENSG00000204685, ENSG00000204709, ENSG00000204860, ENSG00000205534, ENSG00000205622, ENSG00000206120, ENSG00000206417, ENSG00000206828, ENSG00000213046, ENSG00000213160, ENSG00000213204, ENSG00000213228, ENSG00000213297, ENSG00000213449, ENSG00000213484, ENSG00000213871, ENSG00000213888, ENSG00000213904, ENSG00000213981, ENSG00000214031, ENSG00000214106,
ENSG00000214145, ENSG00000214330, ENSG00000214347, ENSG00000214439, ENSG00000214646, ENSG00000214796, ENSG00000214992, ENSG00000214999, ENSG00000215006, ENSG00000215154, ENSG00000215409, ENSG00000215464, ENSG00000215838, ENSG00000215878, ENSG00000215905, ENSG00000216519, ENSG00000216523, ENSG00000216621, ENSG00000216775, ENSG00000217643, ENSG00000217746, ENSG00000217801, ENSG00000218976, ENSG00000218980, ENSG00000219095,
ENSG00000219491, ENSG00000219993, ENSG00000220378, ENSG00000220412, ENSG00000223398, ENSG00000223458, ENSG00000223503, ENSG00000223508, ENSG00000223653, ENSG00000223745, ENSG00000223768, ENSG00000223791, ENSG00000223815, ENSG00000224032, ENSG00000224040, ENSG00000224043, ENSG00000224086, ENSG00000224093, ENSG00000224157, ENSG00000224358, ENSG00000224412, ENSG00000224441, ENSG00000224579, ENSG00000224616, ENSG00000224647,
ENSG00000224680, ENSG00000224988, ENSG00000225046, ENSG00000225173, ENSG00000225506, ENSG00000225511, ENSG00000225660, ENSG00000225850, ENSG00000225880, ENSG00000225938, ENSG00000225969, ENSG00000225975, ENSG00000225979, ENSG00000226133, ENSG00000226239, ENSG00000226314, ENSG00000226435, ENSG00000226522, ENSG00000226580, ENSG00000226644, ENSG00000226803, ENSG00000226819, ENSG00000226840, ENSG00000226853, ENSG00000226856,
ENSG00000226864, ENSG00000226912, ENSG00000226954, ENSG00000227014, ENSG00000227036, ENSG00000227054, ENSG00000227110, ENSG00000227141, ENSG00000227492, ENSG00000227540, ENSG00000227543, ENSG00000227589, ENSG00000227702, ENSG00000227775, ENSG00000227790, ENSG00000227925, ENSG00000227946, ENSG00000227959, ENSG00000228007, ENSG00000228043, ENSG00000228065, ENSG00000228144, ENSG00000228175, ENSG00000228201, ENSG00000228242,
ENSG00000228265, ENSG00000228274, ENSG00000228288, ENSG00000228293, ENSG00000228323, ENSG00000228327, ENSG00000228340, ENSG00000228350, ENSG00000228393, ENSG00000228432, ENSG00000228624, ENSG00000228667, ENSG00000228791, ENSG00000228835, ENSG00000228839, ENSG00000228917, ENSG00000228933, ENSG00000229204, ENSG00000229666, ENSG00000229672, ENSG00000229766, ENSG00000229862, ENSG00000229922, ENSG00000229970, ENSG00000229989,
ENSG00000230021, ENSG00000230091, ENSG00000230185, ENSG00000230310, ENSG00000230337, ENSG00000230428, ENSG00000230526, ENSG00000230555, ENSG00000230641, ENSG00000230658, ENSG00000230710, ENSG00000230866, ENSG00000230910, ENSG00000230955, ENSG00000231154, ENSG00000231160, ENSG00000231162, ENSG00000231170, ENSG00000231188, ENSG00000231207, ENSG00000231208, ENSG00000231310, ENSG00000231409, ENSG00000231424, ENSG00000231441,
ENSG00000231480, ENSG00000231547, ENSG00000231770, ENSG00000231802, ENSG00000231840, ENSG00000231856, ENSG00000231920, ENSG00000232022, ENSG00000232073, ENSG00000232298, ENSG00000232445, ENSG00000232504, ENSG00000232912, ENSG00000233058, ENSG00000233203, ENSG00000233313, ENSG00000233396, ENSG00000233491, ENSG00000233492, ENSG00000233509, ENSG00000233547, ENSG00000233639, ENSG00000233672, ENSG00000233720, ENSG00000233723,
ENSG00000233730, ENSG00000233797, ENSG00000233806, ENSG00000233825, ENSG00000233871, ENSG00000233877, ENSG00000233891, ENSG00000234062, ENSG00000234076, ENSG00000234233, ENSG00000234323, ENSG00000234350, ENSG00000234476, ENSG00000234494, ENSG00000234509, ENSG00000234571, ENSG00000234680, ENSG00000234688, ENSG00000234690, ENSG00000234695, ENSG00000234775, ENSG00000234789, ENSG00000234967, ENSG00000235151, ENSG00000235369,
ENSG00000235371, ENSG00000235513, ENSG00000235647, ENSG00000235785, ENSG00000235944, ENSG00000236021, ENSG00000236056, ENSG00000236107, ENSG00000236200, ENSG00000236269, ENSG00000236307, ENSG00000236352, ENSG00000236514, ENSG00000236519, ENSG00000236527, ENSG00000236617, ENSG00000237021, ENSG00000237054, ENSG00000237126, ENSG00000237166, ENSG00000237193, ENSG00000237298, ENSG00000237352, ENSG00000237557, ENSG00000237601,
ENSG00000237637, ENSG00000237786, ENSG00000237854, ENSG00000237945, ENSG00000237980, ENSG00000238045, ENSG00000238132, ENSG00000238221, ENSG00000238279, ENSG00000238290, ENSG00000238344, ENSG00000239523, ENSG00000239828, ENSG00000239899, ENSG00000239911, ENSG00000239969, ENSG00000240429, ENSG00000240524, ENSG00000240667, ENSG00000240790, ENSG00000241098, ENSG00000241146, ENSG00000241690, ENSG00000241913, ENSG00000241990,
ENSG00000242154, ENSG00000242162, ENSG00000242267, ENSG00000242337, ENSG00000242507, ENSG00000242634, ENSG00000242759, ENSG00000243024, ENSG00000243193, ENSG00000243501, ENSG00000243766, ENSG00000243864, ENSG00000244239, ENSG00000244300, ENSG00000244301, ENSG00000244513, ENSG00000244560, ENSG00000244573, ENSG00000244619, ENSG00000244627, ENSG00000244649, ENSG00000244879, ENSG00000245059, ENSG00000245281, ENSG00000245526,
ENSG00000245552, ENSG00000245694, ENSG00000245750, ENSG00000245904, ENSG00000245910, ENSG00000246250, ENSG00000246560, ENSG00000247199, ENSG00000247324, ENSG00000247570, ENSG00000247735, ENSG00000248101, ENSG00000248127, ENSG00000248161, ENSG00000248275, ENSG00000248503, ENSG00000248587, ENSG00000248668, ENSG00000248807, ENSG00000248821, ENSG00000248925, ENSG00000248926, ENSG00000248949, ENSG00000249069, ENSG00000249085,
ENSG00000249112, ENSG00000249216, ENSG00000249249, ENSG00000249293, ENSG00000249352, ENSG00000249407, ENSG00000249421, ENSG00000249494, ENSG00000249572, ENSG00000249599, ENSG00000249673, ENSG00000249740, ENSG00000249776, ENSG00000249819, ENSG00000249934, ENSG00000250159, ENSG00000250222, ENSG00000250299, ENSG00000250344, ENSG00000250362, ENSG00000250432, ENSG00000250622, ENSG00000250629, ENSG00000250654, ENSG00000250770,
ENSG00000250815, ENSG00000251003, ENSG00000251015, ENSG00000251079, ENSG00000251131, ENSG00000251148, ENSG00000251151, ENSG00000251161, ENSG00000251171, ENSG00000251298, ENSG00000251348, ENSG00000251357, ENSG00000251445, ENSG00000251508, ENSG00000251537, ENSG00000251569, ENSG00000251604, ENSG00000252139, ENSG00000252211, ENSG00000252409, ENSG00000252425, ENSG00000253181, ENSG00000253227, ENSG00000253290, ENSG00000253395,
ENSG00000253477, ENSG00000253549, ENSG00000253552, ENSG00000253567, ENSG00000253582, ENSG00000253603, ENSG00000253670, ENSG00000253695, ENSG00000253771, ENSG00000253800, ENSG00000253819, ENSG00000254042, ENSG00000254333, ENSG00000254348, ENSG00000254363, ENSG00000254427, ENSG00000254483, ENSG00000254553, ENSG00000254635, ENSG00000254678, ENSG00000254699, ENSG00000254732, ENSG00000254779, ENSG00000254893, ENSG00000254929,
ENSG00000255045, ENSG00000255054, ENSG00000255104, ENSG00000255139, ENSG00000255145, ENSG00000255169, ENSG00000255198, ENSG00000255234, ENSG00000255254, ENSG00000255265, ENSG00000255267, ENSG00000255292, ENSG00000255330, ENSG00000255339, ENSG00000255439, ENSG00000255508, ENSG00000255513, ENSG00000255517, ENSG00000255533, ENSG00000255552, ENSG00000255663, ENSG00000255819, ENSG00000255835, ENSG00000255864, ENSG00000255921,
ENSG00000255966, ENSG00000255992, ENSG00000256028, ENSG00000256030, ENSG00000256073, ENSG00000256100, ENSG00000256155, ENSG00000256164, ENSG00000256206, ENSG00000256377, ENSG00000256566, ENSG00000256591, ENSG00000256627, ENSG00000256632, ENSG00000256742, ENSG00000256825, ENSG00000256837, ENSG00000256948, ENSG00000256950, ENSG00000256966, ENSG00000256972, ENSG00000257129, ENSG00000257155, ENSG00000257303, ENSG00000257327,
ENSG00000257345, ENSG00000257379, ENSG00000257433, ENSG00000257489, ENSG00000257526, ENSG00000257658, ENSG00000257718, ENSG00000257725, ENSG00000257800, ENSG00000257808, ENSG00000257818, ENSG00000257839, ENSG00000257847, ENSG00000257921, ENSG00000257953, ENSG00000258017, ENSG00000258072, ENSG00000258101, ENSG00000258186, ENSG00000258230, ENSG00000258311, ENSG00000258325, ENSG00000258384, ENSG00000258404, ENSG00000258446,
ENSG00000258465, ENSG00000258539, ENSG00000258653, ENSG00000258665, ENSG00000258674, ENSG00000258677, ENSG00000258691, ENSG00000258748, ENSG00000258777, ENSG00000258790, ENSG00000258881, ENSG00000258924, ENSG00000258957, ENSG00000259053, ENSG00000259054, ENSG00000259059, ENSG00000259066, ENSG00000259068, ENSG00000259088, ENSG00000259130, ENSG00000259164, ENSG00000259251, ENSG00000259285, ENSG00000259288, ENSG00000259316,
ENSG00000259342, ENSG00000259348, ENSG00000259349, ENSG00000259354, ENSG00000259372, ENSG00000259404, ENSG00000259424, ENSG00000259467, ENSG00000259474, ENSG00000259522, ENSG00000259595, ENSG00000259609, ENSG00000259630, ENSG00000259641, ENSG00000259712, ENSG00000259753, ENSG00000259784, ENSG00000259826, ENSG00000259867, ENSG00000259943, ENSG00000259984, ENSG00000260000, ENSG00000260018, ENSG00000260037, ENSG00000260057,
ENSG00000260101, ENSG00000260170, ENSG00000260173, ENSG00000260213, ENSG00000260219, ENSG00000260249, ENSG00000260274, ENSG00000260281, ENSG00000260285, ENSG00000260338, ENSG00000260342, ENSG00000260430, ENSG00000260475, ENSG00000260488, ENSG00000260493, ENSG00000260498, ENSG00000260519, ENSG00000260526, ENSG00000260565, ENSG00000260576, ENSG00000260608, ENSG00000260624, ENSG00000260657, ENSG00000260669, ENSG00000260729,
ENSG00000260735, ENSG00000260806, ENSG00000260924, ENSG00000260927, ENSG00000261002, ENSG00000261067, ENSG00000261071, ENSG00000261220, ENSG00000261227, ENSG00000261242, ENSG00000261348, ENSG00000261423, ENSG00000261427, ENSG00000261431, ENSG00000261514, ENSG00000261553, ENSG00000261717, ENSG00000261832, ENSG00000261886, ENSG00000262001, ENSG00000262099, ENSG00000262304, ENSG00000262322, ENSG00000262583, ENSG00000262587,
ENSG00000262619, ENSG00000262633, ENSG00000262651, ENSG00000262660, ENSG00000262703, ENSG00000262728, ENSG00000262879, ENSG00000263020, ENSG00000263307, ENSG00000263370, ENSG00000263809, ENSG00000263884, ENSG00000263917, ENSG00000263934, ENSG00000263963, ENSG00000264070, ENSG00000264148, ENSG00000264187, ENSG00000264289, ENSG00000264300, ENSG00000264488, ENSG00000264538, ENSG00000264545, ENSG00000264659, ENSG00000264772,
ENSG00000264920, ENSG00000265028, ENSG00000265118, ENSG00000265179, ENSG00000265257, ENSG00000265451, ENSG00000265818, ENSG00000266013, ENSG00000266149, ENSG00000266188, ENSG00000266441, ENSG00000266824, ENSG00000266865, ENSG00000266904, ENSG00000266913, ENSG00000266929, ENSG00000266981, ENSG00000267001, ENSG00000267022, ENSG00000267047, ENSG00000267048, ENSG00000267059, ENSG00000267110, ENSG00000267120, ENSG00000267140,
ENSG00000267144, ENSG00000267168, ENSG00000267173, ENSG00000267174, ENSG00000267179, ENSG00000267188, ENSG00000267191, ENSG00000267239, ENSG00000267261, ENSG00000267265, ENSG00000267278, ENSG00000267280, ENSG00000267299, ENSG00000267314, ENSG00000267321, ENSG00000267322, ENSG00000267325, ENSG00000267334, ENSG00000267360, ENSG00000267395, ENSG00000267416, ENSG00000267417, ENSG00000267422, ENSG00000267475, ENSG00000267506,
ENSG00000267518, ENSG00000267532, ENSG00000267552, ENSG00000267581, ENSG00000267653, ENSG00000267699, ENSG00000267737, ENSG00000267740, ENSG00000267751, ENSG00000267760, ENSG00000267786, ENSG00000267827, ENSG00000267986, ENSG00000268061, ENSG00000268088, ENSG00000268133, ENSG00000268163, ENSG00000268173, ENSG00000268186, ENSG00000268230, ENSG00000268266, ENSG00000268400, ENSG00000268750, ENSG00000268790, ENSG00000268858,
ENSG00000268870, ENSG00000268889, ENSG00000269054, ENSG00000269139, ENSG00000269145, ENSG00000269303, ENSG00000269307, ENSG00000269476, ENSG00000269514, ENSG00000269519, ENSG00000269533, ENSG00000269590, ENSG00000269749, ENSG00000269755, ENSG00000269921, ENSG00000269954, ENSG00000270024, ENSG00000270084, ENSG00000270090, ENSG00000270136, ENSG00000270177, ENSG00000270344, ENSG00000270419, ENSG00000270504, ENSG00000270673,
ENSG00000271040, ENSG00000271099, ENSG00000271105, ENSG00000271119, ENSG00000271232, ENSG00000271278, ENSG00000271343, ENSG00000271474, ENSG00000271495, ENSG00000271538, ENSG00000271576, ENSG00000271714, ENSG00000271853, ENSG00000271855, ENSG00000271918, ENSG00000271938, ENSG00000271991, ENSG00000272057, ENSG00000272081, ENSG00000272086, ENSG00000272104, ENSG00000272145, ENSG00000272146, ENSG00000272162, ENSG00000272172,
ENSG00000272195, ENSG00000272259, ENSG00000272269, ENSG00000272273, ENSG00000272277, ENSG00000272297, ENSG00000272384, ENSG00000272438, ENSG00000272459, ENSG00000272523, ENSG00000272524, ENSG00000272525, ENSG00000272556, ENSG00000272562, ENSG00000272617, ENSG00000272645, ENSG00000272677, ENSG00000272721, ENSG00000272741, ENSG00000272752, ENSG00000272801, ENSG00000272822, ENSG00000272869, ENSG00000272888, ENSG00000272894,
ENSG00000272896, ENSG00000272916, ENSG00000272921, ENSG00000272931, ENSG00000272933, ENSG00000272994, ENSG00000273025, ENSG00000273046, ENSG00000273049, ENSG00000273137, ENSG00000273154, ENSG00000273184, ENSG00000273189, ENSG00000273269, ENSG00000273297, ENSG00000273299, ENSG00000273340, ENSG00000273432, ENSG00000273433, ENSG00000273537, ENSG00000273571, ENSG00000273596, ENSG00000273674, ENSG00000273677, ENSG00000273724,
ENSG00000273784, ENSG00000274322, ENSG00000274396, ENSG00000274430, ENSG00000274605, ENSG00000274760, ENSG00000274798, ENSG00000274864, ENSG00000274922, ENSG00000275038, ENSG00000275198, ENSG00000275294, ENSG00000275372, ENSG00000275386, ENSG00000275406, ENSG00000275613, ENSG00000275645, ENSG00000275646, ENSG00000275674, ENSG00000275693, ENSG00000276087, ENSG00000276089, ENSG00000276302, ENSG00000276418, ENSG00000276609,
ENSG00000276685, ENSG00000276771, ENSG00000276784, ENSG00000276991, ENSG00000277108, ENSG00000277444, ENSG00000277460, ENSG00000277496, ENSG00000277524, ENSG00000277577, ENSG00000277583, ENSG00000277602, ENSG00000277694, ENSG00000277830, ENSG00000278013, ENSG00000278026, ENSG00000278039, ENSG00000278050, ENSG00000278144, ENSG00000278217, ENSG00000278324, ENSG00000278773, ENSG00000278822, ENSG00000278863, ENSG00000278905,
ENSG00000278922, ENSG00000278952, ENSG00000278963, ENSG00000278966, ENSG00000278982, ENSG00000278991, ENSG00000279034, ENSG00000279040, ENSG00000279063, ENSG00000279086, ENSG00000279114, ENSG00000279118, ENSG00000279126, ENSG00000279140, ENSG00000279174, ENSG00000279198, ENSG00000279212, ENSG00000279257, ENSG00000279306, ENSG00000279322, ENSG00000279329, ENSG00000279340, ENSG00000279362, ENSG00000279393, ENSG00000279504,
ENSG00000279581, ENSG00000279601, ENSG00000279613, ENSG00000279660, ENSG00000279689, ENSG00000279691, ENSG00000279692, ENSG00000279708, ENSG00000279742, ENSG00000279753, ENSG00000279781, ENSG00000279799, ENSG00000279809, ENSG00000279840, ENSG00000279859, ENSG00000279865, ENSG00000279886, ENSG00000279901, ENSG00000279983, ENSG00000279988, ENSG00000280022, ENSG00000280117, ENSG00000280122, ENSG00000280129, ENSG00000280161,
ENSG00000280177, ENSG00000280187, ENSG00000280194, ENSG00000280212, ENSG00000280229, ENSG00000280232, ENSG00000280265, ENSG00000280277, ENSG00000280303, ENSG00000280326, ENSG00000280331, ENSG00000280351, ENSG00000280394, ENSG00000280414, ENSG00000280426, ENSG00000280440, ENSG00000280454, ENSG00000280530, ENSG00000280607, ENSG00000280649, ENSG00000280671, ENSG00000280893, ENSG00000280916, ENSG00000280987, ENSG00000281126,
ENSG00000281311, ENSG00000281348, ENSG00000281571, ENSG00000281808, ENSG00000282381, ENSG00000282527, ENSG00000282682, ENSG00000282827, ENSG00000282840, ENSG00000282996, ENSG00000283064, ENSG00000283156, ENSG00000283189, ENSG00000283224, ENSG00000283342, ENSG00000283352, ENSG00000283485, ENSG00000283515, ENSG00000283525, ENSG00000283529, ENSG00000283563, ENSG00000283590, ENSG00000283619, ENTPD1-AS1, ENTPD2,
ENTPD6, ENTPD7, ENTR1, ENTREP3, ENY2, EOGT, EOMES, EP300, EP300-AS1, EP400, EP400P1, EPB41, EPB41L2, EPB41L3, EPB41L4A, EPB41L4B, EPB41L5, EPC1, EPCAM, EPCIP-AS1, EPG5, EPHA2, EPHA4, EPHA7, EPHB1,
EPHB2, EPHB6, EPHX1, EPM2A-DT, EPN1, EPOR, EPRS1, EPS15, EPS8L2, ERAL1, ERAP1, ERBB2, ERBB3, ERBIN, ERC1, ERC2, ERCC1, ERCC3, ERCC4, ERCC5, ERCC6L2, ERCC6L2-AS1, ERCC8, ERG, ERGIC2,
ERH, ERI1, ERI2, ERICH1, ERICH3, ERMAP, ERMARD, ERMP1, ERN2, ERO1A, ERO1B, ERP29, ERP44, ERRFI1, ERVK3-1, ESAM, ESAM-AS1, ESCO2, ESF1, ESM1, ESRP2, ESS2, ESYT1, ESYT2, ETAA1,
ETFA, ETFDH, ETHE1, ETNK1, ETNK1-DT, ETNPPL, ETS1, ETS2, ETV1, ETV2, ETV3, ETV4, ETV5, ETV6, EVA1C, EVI5, EWSAT1, EWSR1, EXD1, EXD2, EXD3, EXOC1, EXOC2, EXOC4, EXOC5,
EXOC7, EXOSC1, EXOSC2, EXOSC3, EXOSC4, EXOSC5, EXOSC6, EXOSC8, EXPH5, EXTL2, EXTL3, EXTL3-AS1, EYA1, EYA3, EYA4, EZH1, EZH2, EZR, F11R, F12, F2RL1, F8, FA2H, FAABTP, FAAH,
FAAP100, FAAP20, FAAP24, FABP5P3, FADS2, FAF1, FAHD1, FALEC, FAM107B, FAM110A, FAM111A-DT, FAM111B, FAM114A2, FAM117A, FAM120B, FAM133B, FAM133GP, FAM135A, FAM135A-AS1, FAM13A, FAM13C, FAM149B1, FAM151B, FAM151B-DT, FAM156A,
FAM161A, FAM162A, FAM167A, FAM168A, FAM169A, FAM169BP, FAM171B, FAM174A, FAM174A-DT, FAM174B, FAM174C, FAM177B, FAM184A, FAM185A, FAM187A, FAM193B, FAM217B, FAM218A, FAM21EP, FAM222A, FAM227A, FAM227B, FAM228B, FAM229B, FAM241A,
FAM241B, FAM24B, FAM32A, FAM3C, FAM43A, FAM53B, FAM66C, FAM76A, FAM76B, FAM81A, FAM8A1, FAM91A1, FAN1, FANCD2, FANCE, FANCG, FANCI, FANCL, FANCM, FANK1, FANK1-AS1, FAR2, FAR2-AS1, FARP1, FARS2,
FAS, FASN, FASTK, FASTKD1, FASTKD2, FASTKD4, FASTKD5, FAT1, FAT3, FAU, FAXC, FAXDC2, FBF1, FBL, FBLL1, FBLN1, FBN1, FBN1-DT, FBN2, FBRSL1, FBXL12, FBXL13, FBXL14, FBXL17, FBXL18,
FBXL19, FBXL19-AS1, FBXL2, FBXL20, FBXL5, FBXL8, FBXL9P, FBXO10, FBXO11, FBXO16, FBXO22, FBXO24, FBXO25, FBXO27, FBXO28, FBXO30, FBXO31, FBXO32, FBXO34, FBXO34-AS1, FBXO36, FBXO38, FBXO45, FBXO46, FBXO5,
FBXO6, FBXO8, FBXO9, FBXW11, FBXW2, FBXW7, FBXW8, FBXW9, FCF1, FCHO2, FCHSD2, FCRL4, FCRLA, FDFT1, FDXR, FEN1, FENDRR, FER, FER1L6-AS1, FERMT2, FERRY3, FEZF1, FEZF1-AS1, FEZF2, FGD1,
FGD4, FGD5-AS1, FGD6, FGF1, FGF12-AS2, FGF13, FGF14-AS2, FGF14-IT1, FGF18, FGF19, FGF21, FGF23, FGF8, FGFBP3, FGFR1, FGFR1OP2, FGGY, FGL1, FGL2, FH, FHAD1, FHIT, FHL1, FIBCD1, FIBP,
FICD, FIGNL1, FIRRE, FIRRM, FIS1, FIZ1, FKBP10, FKBP1A, FKBP1B, FKBP2, FKBP3, FKBP4, FKBP7, FKBPL, FKRP, FKTN, FKTN-AS1, FLACC1, FLCN, FLI1, FLII, FLJ13224, FLJ33534, FLJ38576, FLNA,
FLNB, FLNC-AS1, FLOT1, FLRT3, FLT1, FLT3, FLT3LG, FLT4, FLVCR1, FLVCR1-DT, FLVCR2, FLYWCH1, FLYWCH2, FMC1, FMC1-LUC7L2, FMNL1, FMNL3, FMO4, FMO5, FN1, FNBP1, FNBP1L, FNBP4, FNDC11, FNDC3A,
FNDC3B, FNTA, FOCAD, FOCAD-AS1, FOSB, FOSL1, FOSL2, FOXA1, FOXA3, FOXC1, FOXD3-AS1, FOXF1, FOXG1, FOXJ3, FOXN2, FOXN3, FOXN3-AS1, FOXO1, FOXO4, FOXP1, FOXP2, FOXP4, FOXP4-AS1, FOXQ1, FOXRED1,
FOXRED2, FPGT, FPGT-TNNI3K, FRA10AC1, FRAS1, FREM2, FRG1, FRG1-DT, FRG1HP, FRMD3, FRMD4A, FRMD4B, FRMD5, FRMD6, FRMD8, FRMPD2, FRRS1, FRS2, FRS3, FRY, FRYL, FSBP, FSCN1, FSTL4, FTCD,
FTL, FTO, FTSJ1, FTSJ3, FUBP1, FUBP3, FUCA1, FUCA2, FUNDC1, FUNDC2, FUT1, FUZ, FXN, FXR2, FXYD2, FXYD6, FYN, FYRD1, FZD1, FZD2, FZD9, FZR1, G2E3, G3BP2, G6PC3,
G6PD, GAB1, GABARAP, GABARAPL1, GABBR1, GABBR2, GABPA, GABPB1, GABPB2, GAD1, GALK1, GALK2, GALM, GALNT1, GALNT10, GALNT12, GALNT3, GALNT4, GALNT5, GALNT7, GALNTL5, GAMT, GANC, GAPDH, GAPDHP22,
GAPVD1, GAREM1, GARIN4, GARNL3, GARRE1, GARS1, GART, GAS1, GAS1RR, GAS2, GAS2L1, GAS5, GAS6-DT, GAS7, GASK1A, GASK1B, GATA2, GATA3, GATA3-AS1, GATA6, GATA6-AS1, GATAD1, GATAD2B, GATB, GATC,
GATD1-DT, GBA1, GBA1LP, GBX1, GCA, GCAT, GCC2, GCDH, GCFC2, GCH1, GCHFR, GCLC, GCLM, GCN1, GCNT1, GCNT2, GDAP1, GDAP2, GDE1, GDF15, GDF5, GDNF, GDPGP1, GEM, GEMIN4,
GEMIN5, GEMIN6, GEMIN7, GEMIN8, GET1, GET4, GFAP, GFER, GFI1, GFI1B, GFM1, GFM2, GFOD1, GFOD2, GFRA1, GFRA2, GFRA3, GFUS, GFY, GGA1, GGA3, GGACT, GGCX, GGH, GGN,
GGNBP2, GGT1, GGT7, GGTA1, GH1, GHDC, GHET1, GHITM, GHRHR, GID4, GID8, GIHCG, GIN1, GINM1, GINS1, GINS3, GINS4, GIPC1, GIPC2, GIT1, GIT2, GJA1, GJC1, GLA, GLB1,
GLB1L, GLB1L3, GLCE, GLG1, GLI1, GLI2, GLI3, GLIPR1L1, GLIPR1L2, GLIS1, GLIS2, GLMN, GLMP, GLO1, GLOD4, GLRA2, GLRB, GLRX, GLRX3P1, GLRX5, GLS, GLS2, GLT8D2, GLUD1P2, GLUD1P3,
GLYATL1, GLYATL1-AS1, GLYR1, GMCL1, GMDS, GMEB1, GMFB, GMNN, GMPR2, GNA13, GNA15-DT, GNAI1, GNAI2, GNAI3, GNAL, GNAO1, GNAO1-DT, GNAQ, GNAS, GNAS-AS1, GNAT1, GNAT2, GNB1, GNB1-DT, GNB1L,
GNB2, GNB5, GNE, GNG12-AS1, GNG2, GNG4, GNG5, GNG8, GNL1, GNL3, GNL3L, GNPDA1, GNPDA2, GNPNAT1, GNPTG, GOLGA2P5, GOLGA3, GOLGA4-AS1, GOLGA5, GOLGA8A, GOLGB1, GOLIM4, GOLPH3, GOLPH3L, GOLT1B,
GON4L, GON7, GOPC, GORAB, GORAB-AS1, GORASP1, GOSR1, GOSR2, GOT1, GOT1-DT, GOT2, GPAA1, GPALPP1, GPAM, GPANK1, GPAT4, GPATCH2, GPATCH3, GPATCH4, GPBP1, GPBP1L1, GPC5-AS1, GPC6, GPCPD1, GPD1,
GPD2, GPER1, GPHA2, GPHN, GPKOW, GPLD1, GPM6A, GPN1, GPN3, GPNMB, GPR107, GPR108, GPR137, GPR137C, GPR146, GPR155, GPR158, GPR161, GPR17, GPR180, GPR183, GPR19, GPR3, GPR37, GPR39,
GPR6, GPR63, GPRASP3, GPRC5B, GPRC5C, GPS1, GPS2, GPSM3, GPT2, GPX1, GPX4, GPX8, GRAMD1A, GRAMD1B, GRAMD1C, GREB1L, GREM2, GRHL3, GRIK4, GRIN2A, GRIN2C, GRIP1, GRK4, GRK6, GRM8,
GRN, GRPEL2, GRWD1, GS1-24F4.2, GSAP, GSDME, GSE1, GSK3A, GSK3B, GSK3B-DT, GSPT1, GSR, GSTA4, GSTCD, GSTK1, GSTO2, GSTP1, GSTZ1, GSX1, GTF2A1, GTF2A1-AS1, GTF2B, GTF2F1, GTF2F2, GTF2H1,
GTF2H2C, GTF2H3, GTF2H4, GTF2H5, GTF2I, GTF3C1, GTF3C2, GTF3C2-AS2, GTF3C3, GTF3C5, GTPBP2, GTPBP3, GTPBP4, GTPBP8, GTSF1, GUCD1, GUCY1B1, GUF1, GULP1, GUSB, GUSBP1, GUSBP11, GUSBP2, GXYLT2, GYS1,
GZF1, H1-0, H1-10, H1-9P, H2AC11, H2AC12, H2AC13, H2AC15, H2AC20, H2AC21, H2AC25, H2AC6, H2AC8, H2AX, H2BC12, H2BC13, H2BC15, H2BC18, H2BC20P, H2BC21, H2BC26, H2BC4, H2BC5, H2BC6, H2BC8,
H3-3A, H3-3B, H3C6, H3C9P, H3P3, H4C1, H4C11, H4C16, H4C2, H4C4, H4C5, H6PD, HACD1, HACD2, HACD3, HACE1, HACL1, HACL2, HADHA, HADHB, HAGH, HAPLN1, HAPSTR1, HARS1, HARS2,
HAS2, HAS3, HASPIN, HAT1, HAUS1, HAUS2, HAUS4, HAUS5, HAUS5-DT, HAUS7, HAUS8, HAVCR2, HBP1, HBS1L, HCFC1, HCFC1R1, HCFC2, HCG11, HCG15, HCG20, HCG25, HCG27, HCG9, HCN1, HCP5,
HDAC1, HDAC10, HDAC11, HDAC2, HDAC5, HDAC7, HDDC2, HDDC3, HDGF, HDGFL2, HDGFL3, HDHD2, HDHD5, HDHD5-AS1, HDIP1, HEATR1, HEATR6, HEBP2, HECA, HECTD2, HECTD4, HECW1, HELB, HELLS, HELQ,
HELT, HELZ, HEMK1, HEMK2, HERC3, HERC4, HERC5, HERPUD1, HES1, HES4, HES6, HESX1, HEXA, HEXA-AS1, HEXD, HEXIM1, HEY1, HEY2, HFM1, HGSNAT, HHAT, HHEX, HHIP, HIBCH, HIC1,
HID1, HIF1A, HIF1AN, HIGD2A, HIKESHI, HILPDA, HILPDA-AS1, HINFP, HINT1, HINT3, HIP1, HIPK1, HIPK1-AS1, HIRA, HIRIP3, HIST1H3B, HIVEP1, HIVEP3, HJURP, HJV, HLA-A, HLA-C, HLA-DOA, HLA-DPB1, HLA-E,
HLA-F, HLA-F-AS1, HLCS, HLCS-AS1, HLF, HLTF-AS1, HLX, HM13, HMBOX1, HMBS, HMCN1, HMG20A, HMGA1, HMGA2, HMGA2-AS1, HMGB1, HMGB2, HMGB3P22, HMGB3P29, HMGCL, HMGCR, HMGCS1, HMGN1, HMGN2, HMGN3,
HMGN4, HMGN5, HMGXB3, HMGXB4, HMMR, HMOX2, HMX3, HNF4A-AS1, HNRNPA0, HNRNPA1, HNRNPA3, HNRNPAB, HNRNPC, HNRNPD, HNRNPDL, HNRNPF, HNRNPH1, HNRNPH2, HNRNPH3, HNRNPK, HNRNPLL, HNRNPM, HNRNPR, HNRNPU, HNRNPUL1,
HNRNPUL2, HNRNPUL2-BSCL2, HOMER1, HOMER2, HOMEZ, HOOK2, HOTAIRM1, HOXA-AS3, HOXA10, HOXA13, HOXA3, HOXA5, HOXB3, HOXB5, HOXB6, HOXB7, HOXB8, HOXC-AS1, HOXC10, HOXC13-AS, HOXC4, HOXC5, HOXC9, HOXD11, HOXD3,
HOXD8, HP1BP3, HPCAL1, HPD, HPF1, HPRT1, HPS1, HPS4, HPS5, HPS6, HR, HRCT1, HRK, HS2ST1, HS3ST2, HS3ST3A1, HS3ST3B1, HSCB, HSD11B1L, HSD17B1-AS1, HSD17B11, HSD17B14, HSD17B4, HSD17B6, HSD3B7,
HSDL2, HSF2, HSF2BP, HSP90AA1, HSP90AB1, HSP90B1, HSPA12A, HSPA14, HSPA1B, HSPA2, HSPA2-AS1, HSPA4, HSPA4L, HSPA5, HSPA5-DT, HSPA6, HSPA9, HSPB3, HSPB6, HSPBP1, HSPD1, HSPE1, HSPE1-MOB4, HSPH1, HTATSF1,
HTD2, HTR1A, HTR3A, HTR3B, HTR5A, HTR7, HTRA2, HUNK, HUS1, HUWE1, HYAL3, HYCC1, HYCC2, HYI, HYI-AS1, HYKK, HYLS1, HYOU1, IAH1, IARS1, IARS2, IBA57, IBA57-DT, IBTK, ICA1

Factor: ZNF35 (zinc finger protein 35)
